Structure: adult doublesex TN1E (male) neuron
Species: Drosophila melanogaster
Database: Alliance of Genome Resources curated wild-type expression
Description: TN1 neuron that projects anteriorly into the dorsal prothoracic neuromere (Shirangi et al., 2016). There are approximately six of these cells per organism (Lillvis et al., 2024).
Identifier: FBbt:00048104
Synonyms: dsx-TN1E
Parent terms: is a adult doublesex TN1 (male) neuron

Genes expressed here (1):
- fru (fruitless): (adult stage, in situ reporter) PMID:38295797
